# PRDM5 (PR/SET domain 5)

Organism: Homo sapiens
Source: ChEA3 tissue library, osteoblast
Content: genes co-expressed with the factor in samples of this tissue

Co-expressed genes (300):
ICA1L, KIAA0825, RP11-453N18.1, AC000367.1, RP11-484L7.2, ZBTB20, ZNF141, HIPK3, SHOC1, BICC1, TIGD1, MAPK9, SMG1P3, AC092881.1, DYNC2H1, AP000769.1, ANKRD36C, VNN3P, VPS13C, DSE, ZBED6, GCSAML, DNAH7, IL7, RP11-176H8.1,
ANKAR, HLA-DPB2, ADGB, PHB1P2, HSPD1P11, ZNF442, SMG1P1, N4BP2, CTD-2008O4.1, RP11-277I20.2, RIMBP3C, STON2, H2BC3, HSBP1P1, CEP162, LHFPL5, H4C4, H2AC21, OMG, CCDC171, AC005086.3, RP11-272L13.4, RP4-777G9.1, H4C6, ELOBP4,
SLC25A47P1, NFU1P2, RAB37, TRAPPC2P2, PLCG2, HLA-Z, MKRN5P, RP11-410C4.2, TCP11L2, POU5F2, ZNF460, CHCHD4P5, KCNJ13, H1-4, EVI2A, TBL1XR1, TMEM14EP, PALS2, RPS3AP42, AP000857.2, GPR137C, CTB-159G17.4, MTRNR2L10, SLCO4C1, MARK2P8,
RPS16P5, OR3D1P, UHRF2P1, RPS26P5, AC083875.2, ILF2P1, GDAP2, RP11-81B10.2, H1-5, STXBP5, NOTCH2NLA, RP11-3K24.3, H4C5, H4C3, AC004945.1, TAS2R9, SNRPGP18, TAS2R30, RP11-21M7.2, ZNF652, TECRL, BMS1P22, APLF, HECA, H2AC12,
H4C16, EIF4E2P1, RSU1P3, CCDC7, AL358113.1, RP1-102G20.4, ZNF805, H2AC4, RP11-170N16.2, ATL3, AC093084.1, RP11-393I2.2, RP11-124L9.1, RPL18P10, H4C2, RNF169, RPL36AP48, PRR13P1, ANKRD30BL, ANKRD44, RTL1, DUTP7, DAOA, RP1-27C22.1, RP11-157K17.5,
STXBP4, RP11-673D15.7, H2AC17, RP11-5N19.3, KLHL11, NIP7P3, PHF3, H2BC13, RP1-34B20.21, ANGPTL3, TTC34, ANKRD36, SNX2P2, GPR22, RP11-420B22.2, DIP2C-AS1, TNPO1P1, RP11-144O23.22, H2AC20, RP11-666A8.11, CTB-20D2.1, ARHGAP12, GGNBP1, RP11-33B1.1, CTC-527H23.1,
TRPM7, RP11-320P11.1, ZNF557, KANSL1L, BRWD1, RP11-532F6.2, PPEF2, LRBA, RPL21P23, RP11-767L7.2, RP11-2J18.1, ZNF782, TULP4, RP11-430H12.2, KLHL24, AC007327.6, APOBEC4, RP11-768G7.1, RP11-43D4.2, KATNBL1P2, BIRC6, AP3B2, RP11-19G24.2, FAM151B, ERCC6L2,
CCDC144CP, H2BC10, RP13-461N9.2, H2AC14, HERC1, SLC1A6, RP11-454F8.2, FAM204CP, B3GAT1, MTRNR2L13, RP11-613M10.8, AC016549.1, ANKRD36B, NBAS, SHPRH, USH2A, IPO8P1, RP11-317B17.4, MTRNR2L1, ANAPC10P1, ATM, USP3, SUMO2P14, RP11-272L13.2, ZNF490,
RP11-211A18.1, ZNF484, H2AC15, ZNF451, TRAPPC3L, ERBIN, H3C3, IRAK1BP1, OR7E13P, FAM133CP, RP11-578F21.1, BLTP1, GPC6, RP11-307N16.6, ZNF121, RALGAPA1P1, AC096921.2, FMO3, RP11-226E21.4, RP11-162A12.3, ANGEL2, EYA1, RP11-201O14.1, BMP2KL, CSPG4P11,
BAZ2B, MTRNR2L12, DELEC1, BLID, DYNAP, RP5-916O11.3, RPS4XP5, TRAJ5, RP11-795J1.2, ZNF717, C6orf163, MS4A6A, CYP20A1, RP11-8L18.3, TRIM17, AC004076.9, RP11-9J18.1, H2AC13, CYP46A1, AC074375.1, PLLP, OR7E2P, PCM1, CATSPERT, UBR5,
AC069063.2, B3GALNT1P1, RP4-728D4.3, RPL17P17, RP11-673D15.8, GPR18, H3C11, RP11-475D10.5, MTRNR2L8, OR12D3, RP3-453I5.2, PCNAP1, RP11-180I4.1, SPATA31G1, RP11-182I10.2, FNIP1, RP11-631M6.3, PCDHGB8P, POMK, TBC1D32, SLC30A7, RP11-384L8.2, PPP1R17, PTEN, FBXW7,
PSAPL1, ERVFRD-1, RP11-1J11.1, TATDN1P1, RP1-37M3.8, AP004289.1, RP11-551L14.4, RP11-288K12.1, TRPS1, KCND2, CPLANE1, MGA, TNRC6B, GNG10P1, H3C2, HNRNPA1P68, RP11-208G20.3, DSEL, TDRD3, OFD1P17, SETX, PCDH18, RP11-397P13.6, SBF2, RP11-193I22.2
